# NONHSAG034911

Organism: Homo sapiens
Source: miEAA, NPInter mature

microRNAs (32):
- hsa-miR-10a-3p
- hsa-miR-10b-3p
- hsa-miR-130a-3p
- hsa-miR-130b-3p
- hsa-miR-144-3p
- hsa-miR-299-3p
- hsa-miR-301a-3p
- hsa-miR-301b-3p
- hsa-miR-302a-3p
- hsa-miR-302b-3p
- hsa-miR-302d-3p
- hsa-miR-302e
- hsa-miR-330-3p
- hsa-miR-335-3p
- hsa-miR-339-5p
- hsa-miR-362-5p
- hsa-miR-3666
- hsa-miR-371a-3p
- hsa-miR-372-3p
- hsa-miR-373-3p
- hsa-miR-423-5p
- hsa-miR-4295
- hsa-miR-454-3p
- hsa-miR-491-3p
- hsa-miR-520a-5p
- hsa-miR-520b-3p
- hsa-miR-520c-3p
- hsa-miR-520d-5p
- hsa-miR-520e-3p
- hsa-miR-532-3p
- hsa-miR-665
- hsa-miR-877-3p
